Organism: Mus musculus
Source: Gene Ontology annotations
Aspect: biological process
Evidence codes: IEA electronic annotation; IMP mutant phenotype

Genes annotated directly (8):
- Fyn (Fyn proto-oncogene, Src family tyrosine kinase): acts upstream of or within, IMP PMID:1516132
- Satb1 (special AT-rich sequence binding protein 1): acts upstream of or within, IMP PMID:15814699
- Itgal (integrin alpha L): acts upstream of or within, IMP PMID:15210787
- Itgam (integrin alpha M): acts upstream of or within, IMP PMID:15210787 | involved in, IEA
- Itgad (integrin, alpha D): acts upstream of or within, IMP PMID:15210787 | involved in, IEA
- Itgb2 (integrin beta 2): acts upstream of or within, IMP PMID:15210787
- Abl1 (Abl proto-oncogene 1, non-receptor tyrosine kinase): acts upstream of or within, IMP PMID:18025176
- Ephb6 (Eph receptor B6): acts upstream of or within, IMP (occurs in spleen) PMID:15599401

Shown not to apply (1):
- Itgax (integrin alpha X): acts upstream of or within, IMP PMID:15210787

GO term: activated T cell proliferation
The expansion of a T cell population following activation by an antigenic stimulus.
Identifier: GO:0050798
Synonyms: activated T lymphocyte proliferation; activated T-cell proliferation; activated T-lymphocyte proliferation; proliferation of activated T cells
Parent terms: is a T cell proliferation
